Organism: Homo sapiens
Source: Gene Ontology annotations
Aspect: biological process
Evidence codes: IEA electronic annotation

Genes annotated directly (2):
- CYP27B1 (cytochrome P450 family 27 subfamily B member 1): involved in, IEA
- CYP2R1 (cytochrome P450 family 2 subfamily R member 1): involved in, IEA

Further genes annotated to more specific terms (3):
CYP24A1, CYP27A1, CYP3A4

GO term: vitamin D biosynthetic process
The chemical reactions and pathways resulting in the formation of vitamin D, any of a group of related, fat-soluble compounds that are derived from delta-5,7 steroids and play a central role in calcium metabolism. Specific forms of vitamin D include calciferol (ergocalciferol; vitamin D2) and cholecalciferol (calciol; vitamin D3).
Identifier: GO:0042368
Synonyms: vitamin D anabolism; vitamin D biosynthesis; vitamin D formation; vitamin D synthesis
Parent terms: is a steroid biosynthetic process; is a vitamin D metabolic process; is a fat-soluble vitamin biosynthetic process
Child terms with annotated genes: vitamin D3 biosynthetic process (5)
